Gene list: Gangliocytoma
Species: Homo sapiens
Database: Enrichr library Rare Diseases GeneRIF ARCHS4 Predictions
Set type: genes associated with a disease
Resource: https://www.ncbi.nlm.nih.gov/gene/about-generif

Genes (200):
ABL1, ACTN1, ACTN4, ADAM15, AGPAT3, AKT1, AKT1S1, ANAPC2, ANKRD52, AP1S1, AP3D1, APH1A, ARFGAP1, ARHGEF11, ATN1, ATXN7L3, BAG6, BAX, BCAR1, BCL9L, BSG, CANT1, CAPN1, CAPNS1, CARM1,
CD151, CD276, CD81, CDC42BPB, CDC42EP1, CENPB, CEP170B, CERS2, CHMP4B, CHPF, CHPF2, CIC, CKAP4, CLPTM1, CLTB, CLUH, CNOT12, CUEDC1, DAPK3, DLST, DNAJC5, DNM2, DVL3, EIF4G1, EMILIN1,
ERF, ERGIC1, FAM20C, FKBP10, FLII, GAA, GALNT2, GANAB, GAS6, GIPC1, GNA11, GNB1, GNB2, GPC1, GPR107, GRINA, GRN, HAND2, HDGF, HDLBP, HNRNPUL1, INF2, INPPL1, INTS1, IRAK1,
ISY1-RAB43, ITGB5, KDM5C, KHSRP, KIAA2013, KIF1C, LAMB2, LAMP1, LASP1, LMNA, LRP10, LRRC59, LZTS2, MAN1B1, MAP2K2, MAPKAPK2, MGAT1, MGAT4B, MINK1, MOGS, MRC2, MVP, MYH9, MYO1C, NACC1,
NAGLU, NBL1, NCOR2, NDST1, NECTIN2, NELFB, NFE2L1, NIBAN2, NOMO1, NOMO2, NOP9, NPLOC4, NUCB1, OGFR, OS9, P4HB, PCNX3, PHOX2A, PHRF1, PIEZO1, PIK3R2, PKM, PLCB3, PLEKHM2, PLOD1,
PLOD3, PLXNA1, PLXNB2, PNPLA6, PPARD, PRKACA, PRKCSH, PRPF19, PRRC2A, PTMS, PTPA, PTPN23, RAB11FIP5, RAB1B, RAB35, RAB5C, RAD23B, RRBP1, RUSF1, SBF1, SBNO2, SCAF1, SCRIB, SDF4, SEC16A,
SEC61A1, SELENON, SENP3, SEPTIN9, SERINC2, SH3PXD2A, SHC1, SLC12A4, SLC16A3, SLC27A4, SLC38A10, SLC39A13, SLC39A7, SLC4A2, SMARCD2, SMG5, SMTN, SNX33, STEAP3, STRN4, SUPT6H, SURF4, SYDE1, SZRD1, TAOK2,
TBC1D9B, TBX2, TFE3, TIMP2, TMBIM1, TMEM127, TMEM184B, TMEM214, TMEM259, TMEM63B, TNS3, TPD52L2, TRAF7, TSPAN4, TTYH3, U2AF2, UBE2Z, UBTD1, UPF1, VAV2, VPS37C, YKT6, ZC3H7B, ZDHHC5, ZNF865
